Organism: Mus musculus
Source: MSigDB 2026.2.Mm, Mammalian Phenotype Ontology

Members (11):
- Fos (Fos proto-oncogene, AP-1 transcription factor subunit)
- Il36g (interleukin 36G)
- Lgals3 (lectin, galactose binding, soluble 3)
- Mmd (monocyte to macrophage differentiation-associated)
- Muc5b (mucin 5, subtype B, tracheobronchial)
- Nlrp1a (NLR family, pyrin domain containing 1A)
- Pctp (phosphatidylcholine transfer protein)
- Peli2 (pellino 2)
- Plekho2 (pleckstrin homology domain containing O2)
- Slc29a3 (solute carrier family 29 (nucleoside transporters), member 3)
- Trem2 (triggering receptor expressed on myeloid cells 2)

Gene list: MP_INCREASED_MACROPHAGE_APOPTOSIS
greater incidence of cell death in macrophages
Exact source: MP:0011080
